Organism: Homo sapiens
Source: DoRothEA, low-confidence levels D and E
Confidence scale: A (highest, curated) to E (lowest, predicted from motifs or co-expression)

Confidence E, positive mode of regulation (280):
AARS1 AARS2 ADCK2 ADPRS AFG2B AIRIM ALG12 ALG3 ALG8 ALKBH4 AMBRA1 ANKRD52 AP3D1 APBA3 ARMC7 ATP13A1 B3GAT3 BANP BCORL1 BLOC1S3 BORCS5 BRD2 BRF2 BRPF1 BUD13
C11orf68 C2CD2L CAD CARM1 CCDC137 CCDC71 CCDC97 CDCA4 CHTF8 CHTOP CNOT3 COG8 COPG1 COPZ1 CPLANE2 CRKL CSE1L CTCF DAXX DCAF4 DCAF7 DCLRE1B DCPS DDX31 DDX49
DFFA DHX16 DHX30 DHX34 DNAJC17 DOLPP1 DPP9 DRG2 DUSP7 EARS2 EHMT2 EIF2B2 ELAVL1 EPS15L1 EXOSC1 EXOSC3 EYA3 FAM193A FAM222B FANCE FARSA FBXL14 FBXO46 FLAD1 FLII
FOCAD FTSJ1 GANAB GCN1 GEMIN6 GORASP2 GOSR2 GPKOW GTF2F1 HINFP HNRNPM HOMEZ HTRA2 INCENP INTS5 IRF2 ISG20L2 KHSRP KLHL9 KRI1 LARS2 LMAN2L LSM14B LSM2 LSM6
LYSMD1 MAZ MED17 MED20 MED22 MED9 MEN1 METTL13 MFAP1 MOGS MORC2 MPI MRM1 MRPL17 MRPL18 MRPS26 MRPS5 MSH6 MSL2 MTG2 MTREX NARS2 NELFA NFKB1 NFRKB
NLE1 NME6 NMT1 NOB1 NR2C2AP NUDCD3 NUP62 ORC5 PAK4 PANK4 PARS2 PCGF1 PDCL PDIA4 PDRG1 PEX12 PEX26 PFDN6 PHB1 PIAS4 PLOD3 POLDIP3 POLG POLH POLR3A
POLR3D PPP6R1 PREB PRICKLE3 PRKCSH PRPF19 PRR12 PRR3 PSMD3 PTPN23 PYCR2 PYGO2 RAVER1 RBBP5 REXO4 RIC8A RIOX1 RNF113A RNF185 RNF214 RNF220 RNF34 RNF40 RPAP1 RPP38
RRP8 SAFB SART1 SART3 SCAF1 SF3A1 SF3B3 SIGMAR1 SLC38A12 SLC7A6OS SNAPC2 SNRPD3 SPOUT1 SPRYD3 STX5 SURF6 TAB1 TAF4 TAF5 TAF6 TANGO6 TBC1D10B TBC1D9B TBL2 TCF3
TCOF1 TCTN3 TERF2 TFAP4 TIMM22 TIMM29 TM9SF4 TMEM109 TMEM216 TMEM250 TNPO3 TOLLIP TOMM22 TOP3A TPRA1 TRAF2 TRIM32 TRIM35 TRIM65 TRIM68 TRRAP TTC4 TTC9C TTI1 TTI2
UBE2I UBE2O UBE2Z UBQLN4 UPF1 UTP6 VPS37C VPS72 WDCP WDR25 WDR5 WDR5B WDR89 WRAP53 WRAP73 XYLB YEATS2 ZBTB3 ZBTB45 ZBTB7A ZC3H10 ZDHHC16 ZFP64 ZNF142 ZNF2
ZNF213 ZNF282 ZNF319 ZNF324B ZNF346 ZNF384 ZNF398 ZNF408 ZNF485 ZNF500 ZNF563 ZNF574 ZNF576 ZNF592 ZNF616 ZNF623 ZNF646 ZNF668 ZNF691 ZNF696 ZNF71 ZNF74 ZNF764 ZNF785 ZNF786
ZNF79 ZNF835 ZSCAN20 ZSCAN22 ZW10

Transcription factor: ZNF526 (zinc finger protein 526)
